Organism: Candida albicans SC5314
Source: Gene Ontology annotations
Aspect: biological process
Evidence codes: IBA biological aspect of ancestor; IEA electronic annotation; IGI genetic interaction; IMP mutant phenotype

Genes annotated directly (9):
- TSC11 (TORC2 complex subunit): acts upstream of or within, IEA
- KOG1 (ubiquitin-binding TORC1 subunit): acts upstream of or within, IEA | involved in, IBA
- CAALFM_CR06090WA (TOR complex subunit): involved in, IBA
- SIT4 (type 2A-related serine/threonine-protein phosphatase): acts upstream of or within, IGI with CGD:CAL0006402 PMID:20457806
- TCO89 (Tco89p): acts upstream of or within, IEA
- MDS3 (Mds3p): acts upstream of or within, IGI with CGD:CAL0002227, CGD:CAL0006402 PMID:20457806
- OMA1: acts upstream of or within, IMP PMID:27325672
- TAP42: involved in, IBA
- TIP41 (Tip41p): involved in, IBA

Further genes annotated to more specific terms (5):
CAALFM_C112430WA, SCH9, TOR1, PHO84, CAALFM_C106360WA

GO term: TOR signaling
The series of molecular signals mediated by TOR (Target of rapamycin) proteins, members of the phosphoinositide (PI) 3-kinase related kinase (PIKK) family that act as serine/threonine kinases in response to nutrient availability or growth factors.
Identifier: GO:0031929
Synonyms: target of rapamycin signaling pathway; target of rapamycin signalling pathway; TOR signal transduction; TOR signaling pathway; TOR signalling pathway
Parent terms: is a intracellular signal transduction
Child terms with annotated genes: TORC1 signaling (5); TORC2 signaling (3)
